Organism: Homo sapiens
Source: Enrichr library lncHUB lncRNA Co-Expression
Set type: genes whose expression correlates most with the named gene across public RNA-seq samples
Resource: https://amp.pharm.mssm.edu/lnchub/

Genes (100):
HNRNPUL2-BSCL2 ZNF540 CHGA TMEM179 SLC6A2 RET HCN4 CDK5R2 PHOX2B DMRTC1B TAGLN3 DUSP26 KCNQ2 TAFA3 TERF2IP ZFYVE27 ST8SIA3 RIPPLY2 NT5DC2 HAND2 ADGRA1 CDH22 CYB561 LIN7B HAND1
DMRTC1 RAB3C HTATSF1 SHF INSM1 INA NEUROD4 IGSF21 TSTD2 TH PCSK1N PKD1 RALYL EEF1A2 TLX2 CAMK2B FAIM2 RIMBP2 SLC29A4 CELF4 PCBP3 P4HTM EML5 BSCL2 SYP
LRFN2 ZFR2 PLCD4 CELF3 PROKR1 RUNDC3A CHGB PTPRN PRLHR CELF6 SEZ6L2 PHOX2A TTC8 SAMD11 CACNA2D3 GPRASP1 NYAP1 BEX1 CCDC181 SCG2 CHRFAM7A SCG5 BEGAIN NLRP1 FAM162B
FAM163A DBH TMOD1 ARVCF CPLX2 PAK3 NTRK1 UNC5A CHRNA3 CHRNA7 GALR1 MAP6 AMPD2 MDGA1 NPDC1 UNC80 APLP1 DRD2 C14orf132 FAM163B ELAVL4 TUB NAP1L5 GATA2 MAB21L1

Set: LINC02593
